Gene list: Type I Spiral Ganglion Neuron Brain Mouse
Species: Mus musculus
Database: Enrichr library CellMarker 2024
Set type: marker genes of a cell type
Resource: http://bio-bigdata.hrbmu.edu.cn/CellMarker/

Genes (1061):
Aars2 Abca2 Abca3 Abcb7 Abcc8 Abcd2 Abcg4 Abraxas2 Abt1 Acp1 Adamts3 Adamts5 Adap1 Add2 Add3 Adprh Adra1d Adss1 Afap1l1 Agl Agtpbp1 Ahcyl2 Aifm3 Ak1 Akain1
Aldh1a3 Aldoc Amer2 Amh Amigo3 Amph Angel1 Ank1 Ank3 Ankdd1b Ankrd33b Ankrd34a Ankrd34b Ankrd55 Ankrd9 Ano4 Ap5s1 Apbb2 Apc Aph1a Apoo Aptx Arfgef1 Arhgap31 Arhgef17
Arhgef6 Arhgef9 Arl4c Arl6ip4 Arl8a Armc1 Asah2 Asb13 Asb8 Atf4 Atf6b Atg101 Atg16l1 Atg2b Atg4d Atm Atp13a2 Atp2b3 Atp6v1g2 Atp8b2 Atxn1 Atxn2 Atxn7l3 Auh Auts2
Avpi1 Azi2 Azin1 B3galt1 B3galt2 B3gat1 B3gnt2 B4galnt1 B4galt6 B4galt7 B9d2 Bcan Bcar3 Bcat1 Bckdhb Bend6 Best3 Bfar Bhlhe40 Bin1 Bola3 Borcs6 Brms1l Brsk1 Brsk2
Btg1 Cables2 Cacng2 Cadm1 Calb1 Calb2 Camk1d Camk2b Camk2g Camsap1 Capn2 Cars1 Caskin1 Cast Casz1 Cat Cc2d2a Ccbe1 Ccdc136 Ccdc184 Ccdc28a Ccdc88a Ccdc90b Ccdc9b Cd302
Cdadc1 Cdc37l1 Cdc42ep3 Cdh18 Cdh9 Cdk14 Cdr2l Cds1 Cebpzos Celsr2 Cenpq Cep43 Cep57 Cep83 Cep97 Cept1 Cerk Cetn2 Cfap161 Chchd10 Chchd3 Chchd4 Chchd7 Chmp6 Chn1
Chordc1 Chrac1 Chst10 Churc1 Ciao3 Ciart Cib2 Cited2 CKMT1B Ckmt2 Clec2l Clgn Clmp Clstn3 Clu Cmc2 Cmpk2 Cnnm1 Cnnm2 Cnppd1 Cntn5 Cntnap1 Cntnap4 Col19a1 Colgalt2
Commd2 Commd9 Copb2 Coprs Cops7b Coro6 Cotl1 Cox10 Cox11 Cpeb3 Cplane1 Cpne9 Cpt1a Cpt1b Cptp Cracd Crbn Crlf3 Crot Cs Cse1l Csmd1 Csmd2 Cst6 Cstf2
Ctbp1 Cul3 Cx3cl1 Cyfip2 Cygb Dbn1 Dbndd1 Dcaf10 Dcbld2 Dchs1 Dclk2 Dcp2 Dcun1d2 Ddah1 Ddit3 Ddx1 Ddx19b Ddx25 Ddx27 Ddx41 Dedd Defa6 Dele1 Denr Dexi
Dffa Dhdds Dhps Dhrs1 Dhrs11 Dhx16 Dip2a Diras1 Dkc1 Dlat Dlgap3 Dlst Dmac2 Dnajb14 Dnajc13 Dnajc27 Dnajc28 Dock9 Dop1b Dscam Dtd2 Dtnbp1 Dusp15 Dusp19 Dusp28
Dync2h1 Dzip1 E2f6 Ebag9 Ecpas Efemp1 Efr3b Egln2 Eif1ad Eif2ak4 Eif2b4 Eif5a2 Elmo1 Elovl4 Enah Endod1 Eno4 Enpp4 Entpd3 Entpd6 Entrep1 Epas1 Epb41l1 Epb41l3 Epdr1
Epha4 Epn3 Eral1 Erich3 Ern1 Esrrg Esyt1 Etf1 Ethe1 Exoc5 Ext2 Extl2 F8a Fa2h Faah Faim2 Fam13b FAM156A Fam184b Fam20c Fam234b Fam53b Fam78a Fam98c Farp2 Fat1
Fat3 Fbxo11 Fbxo31 Fbxo32 Fbxo33 Fbxo34 Fbxo40 Fbxo41 Fbxw7 Fez2 Fgf18 Fgf9 Fhdc1 Fhod3 Fign Fkbp1b Flnb Flt3 Flywch1 Fn3k Fndc10 Fndc4 Frmd4b Frmpd1 Fstl1
Fuca2 Fundc2 Fuom Fut8 G0s2 Gadd45b Galnt17 Galnt9 Gart Gbe1 Gcnt4 Gcsh Gdpd1 Gfod1 Gga3 Gipc1 Glrx2 Glrx5 Gls Gls2 Glul Gmpr Gnal Gnaq Gnaz Gne
Gng7 Gpat3 Gpat4 Gpatch1 Gpcpd1 Gpd1l Gpr22 Gprc5b Gria3 Gria4 Grin1 Grm7 Grsf1 Gtf2h4 Gtpbp3 Gyg1 Gzf1 Haghl Hapln1 Hapln4 Hcn1 Hcn2 Hdac2 Hdlbp Heatr5a
Hebp2 Hecw1 Herc3 Herpud1 Hhatl Hif1an Hipk2 Hivep2 Hmg20b Hmga1 Hmgb3 Hsd17b7 Hsf4 Hspa4l Hsph1 Hycc2 Iffo1 Iffo2 Ifngr2 Ifrd1 Igsf3 Inpp1 Inpp5j Insyn1 Ints11
Ipo11 Ippk Iqgap1 Iqsec2 Irs2 Isca2 Isl2 Isy1 Itfg2 Itpkc Jak1 Jsrp1 Jtb Jun Kalrn Kank1 Kank4 Kash5 Kat6a Kbtbd2 Kcna1 Kcna2 Kcnab2 Kcnab3 Kcnc1
Kcnc3 Kcnh5 Kcnip1 Kcnip2 Kcnip3 Kcnk1 Kcnk10 Kcnma1 Kcnn2 Kcns1 Kcns3 Kctd1 Kctd17 Kctd7 Kctd8 Kdm7a Kif3a Kif5c Kifc2 Klc2 Klf9 Klhdc8a Klhl32 Kndc1 Kpna6
Krt222 Larp1b Lats1 Ldb3 Dld Lgi2 Lgi3 Lgr5 Lhfpl3 Lhfpl4 Lhfpl6 Limk1 Lingo1 Llph Lmbr1 Lmcd1 Lmo1 Lnpk Lonrf2 Lpin1 Lrch1 Lrp11 Lrrc45 Lrrn3 Lsamp
Lsm3 Lsmem1 Ltb4r2 Luzp1 Lynx1 Lypla1 Lysmd2 Macrod1 Magec2 Mamld1 Map3k10 Map4k2 Map6 Map7d1 Mapk12 Mapk6 Mapkapk2 Mapkapk3 Mapre3 Mark4 Mast1 Max Mbd1 Mboat2 Mcf2l
Mcl1 Mcts1 Mcu Me3 Mecp2 Med22 Med7 Men1 Mettl14 Mettl21a Mettl22 Mfhas1 Mfn2 Mgat3 Mgst3 Miga2 Mipep Mitd1 Mllt3 Mlxip Mmp15 Mob2 Mon1a Morc3 Mospd1
Mpc1 Mpi Mppe1 Mprip Mrpl11 Mrpl18 Mrpl4 Mrpl42 Mrpl45 Mrps16 Mrps17 Mrps2 Mrps6 Mrps9 Mrs2 Mrtfb Msantd3 Msantd4 Msh3 Msh6 Msl3 Mt3 Mtap Mtfp1 Mtfr1
Mtif3 Mtmr6 Mtss2 Mtus1 Mtus2 Mtx1 Mul1 Mvb12b Myadml2 Myh10 Myh7b Myo16 Myo19 Myorg Myrip Naa35 Nacad Nae1 Nalf1 Nap1l2 Nat8l Ncaph2 Nckap1 Nckipsd Ndfip2
Ndrg3 Ndufaf2 Ndufaf4 Ndufc2 Nectin3 Nedd9 Nefl Nell2 Nexn Nfatc2 Nfkb1 Nit1 Nkapd1 Nkiras1 Nkrf Nmnat1 Nmrk1 Nol4 Nop56 Nos1 Nr1d2 NR1I4 Nr2f6 Nrg1 Nsa2
Nsmaf Nt5c3 Ntm Nuak1 Nudt19 Nup58 Obi1 Ocrl Ogfr Ola1 Olfm3 Oprl1 Osbp2 Osbpl1a Osbpl3 Ostf1 Oxnad1 P2rx6 Pacs2 Pacsin1 Pafah1b1 Panx1 Panx2 Paqr4 Paqr7
Paqr8 Paqr9 Pard6a Parp1 Parva Patl1 Pbx1 Pcbp4 Pcgf1 Pcnx2 Pcsk2 Pcsk5 Pctp Pcyt1a Pcyt1b Pdp1 Pdxp Pdzd2 Peak1 Pecr Peg3 Pet100 Pfkfb2 Pfkm Pfkp
Pgap4 Pgbd5 Pgd Pgm2l1 Phf24 Phka1 Phlda3 Phyhip Pigc Pik3c2b Pik3cb Pik3r1 Pik3r4 Pim3 Pip4k2a Pitpna Pitpnc1 Pak1 Plaat1 Plcb1 Plcl1 Pld5 Plekha2 Plekhm3 Plppr3
Plvap Plxna4 Pmpca Pnkd Pnpla3 Poldip2 Polr2k Polr3b Pop5 Ppa2 Ppargc1a Ppargc1b Ppcs Ppid Ppif Ppip5k1 Ppip5k2 Ppm1b Ppm1e Ppm1j Ppp1r12c Ppp1r16b Ppp1r7 Ppp1r8 Ppp1r9a
Ppp2r2b Ppp2r2c Ppp2r5e Ppp3cc Pptc7 Prepl Prkag1 Prkar2b Prkcb Prox1 Prpf19 Prps1 Prrt3 Psmb10 Psmd5 Psme3 Psmf1 Psmg3 Ptcd1 Ptcd2 Ptdss2 Pten Pgf Ptgr2 Ptpmt1
Ptpn3 Ptprr Ptrh2 Qrich1 R3hcc1 Rab11fip4 Rab11fip5 Rab15 Rab3ip Rab6b Rabgap1l Rabgef1 Rad21 Ralb Ranbp6 Rap1a Rap2a Rapgef4 Rars2 Rasgrp2 Rasgrp4 Rasl10b Rbfox3 Rcan1 Rcan2
Rcbtb1 Rcc2 Rdh14 Rdm1 Reep1 Reep2 Reep3 Reep5 Relt Resp18 Rgma Rgs2 Rgs7bp Rhobtb2 Rhof Rimkla Rin2 Riok3 Ripor2 Rita1 Rmc1 Rnd2 Rnf11 Rnf115 Rnf121
Rnf123 Rnf157 Rnf208 Rnf26 Rnf40 Robo1 Rora Rpap3 Rpl7l1 Rpp21 Rps6ka1 Rps6ka2 Rtca Rtkn Rtn2 Rtn4ip1 Rtn4rl1 Rtn4rl2 Rubcn Runx1 Runx1t1 Rusc2 Rxylt1 Ryr2 S100b
S100g Scarb2 Scly Scn1a Scn1b Scn4b Scn8a Scrt1 Sdc4 Sec31a Seh1l Selenom Selenoo Sema3d Sema3e Sema6b Sema7a Sephs2 Septin6 Serp2 Serpinb8 Sertm1 Setx Sez6l2 Sf3a2
Sfmbt1 Sfxn3 Sfxn5 Sgcg Sgsm1 Sh2d7 Sh3bgr Sh3bp1 Sh3bp5l Shb Shd Shisa4 Siah3 Sirt5 Six4 Slc11a2 Slc16a1 Slc17a7 Slc19a2 Slc20a1 Slc20a2 Slc22a15 Slc22a23 Slc25a14 Slc25a25
Slc25a36 Slc25a46 Slc25a51 Slc27a4 Slc29a2 Slc35a3 Slc35b4 Slc35g2 Slc46a1 Slc48a1 Slc4a2 Slc4a8 Slc6a17 Slc6a2 Slc7a1 Slco5a1 Slitrk1 Smarca5 Smarcal1 Smim13 Smpx Sncb Snn Snph Snrpd3
Sntg2 Snx27 Sorbs1 Sowahb Spata13 Specc1 Sphk1 Spire2 Spock1 Spock2 Sppl2a Spr Spring1 Spsb4 Sptb Sptbn2 Sptbn4 Sptssb Srrm4 Ssbp3 St3gal1 St3gal2 St3gal3 St3gal5 St3gal6
Stard3 Steap2 Stk24 Stk40 Strip2 Stx1b Stxbp5l Styxl2 Sucla2 Sugp2 Sulf2 Sun2 Susd6 Sv2b Sv2c Syap1 Syde1 Sympk Syne1 Synj2 Synj2bp Synm Sys1 Syt11 Syt2
Syt3 Syt7 Tab1 Tacc2 Tagap Tagln3 Tbc1d30 Tbc1d4 Tcea2 Tcn2 Tdp2 Tecpr2 Tesc Tet1 Tfdp2 Tfip11 Tgfbr3 Thap11 Thoc1 Thoc5 Thrb Thsd7b Thtpa Thy1 Timm10
Tinf2 Tirap Tlcd3b Tle5 Tlr5 Tm6sf1 Tmem135 Tmem179 Tmem184c Tmem196 Tmem222 Tmem229b Tmem240 Tmem35a Tmem41a Tmem63b Tmem70 Tmem94 Tmod1 Tnfrsf21 Tob1 Tomm5 Top1 Tor2a Tpbgl
Tpgs2 Tpm1 Traf3 Trhde Trim36 Trim37 Trmt13 Tsc22d3 Tsku Tspan17 Tspyl5 Tstd3 Ttbk1 Ttc1 Ttc13 Ttc17 Ttc39a Ttc39b Ttc9b Ttll5 Tubb3 Tubgcp3 Tubgcp5 Uap1 Ubash3a
Ube2e2 Ube2n Ube2q2 Ube2v2 Ube3b Ubl4a Uchl5 Ugcg Ugp2 Uhmk1 Ulk1 Unc5a Uqcc1 Usp10 Usp14 Usp2 Usp33 Usp47 Usp6nl Usp8 Uspl1 Uvrag Vars1 Vdac2 Vegfa
Vkorc1l1 Vps36 Vps52 Vsnl1 Vstm5 Vti1a Vwa7 Wdr26 Wdr75 Wee1 Wfs1 Wipf3 Wwp1 Xylt2 Yars2 Yipf1 Ypel4 Ythdc2 Ythdf1 Ythdf3 Zbtb17 Zcchc2 Zcrb1 Zdhhc1 Zdhhc5
Zfp2 Zfp30 Zfp422 Zfp511 Zfp62 Zfyve28 Zrsr2 Zscan21 Zyx
